Organism: Homo sapiens
Source: miEAA, miRPathDB GO Biological process mature

microRNAs (6):
- hsa-miR-145-5p
- hsa-miR-146a-5p
- hsa-miR-199a-5p
- hsa-miR-200c-3p
- hsa-miR-410-3p
- hsa-miR-543

microRNA set: pulmonary valve morphogenesis
